Organism: Rattus norvegicus
Source: Rat Genome Database disease ontology annotations
Evidence codes: ISO sequence orthology

Genes annotated directly (1):
- Chrnb1 (cholinergic receptor nicotinic beta 1 subunit): ISO from OMIM; ISO from ClinVar PMID:10562302

Disease: congenital myasthenic syndrome 2C
A congenital myasthenic syndrome characterized by autosomal recessive inheritance of postsynaptic neuromuscular junction defects, early-onset muscle weakness, and low amplitude of the miniature endplate potential and current that has material basis in compound heterozygous mutation in the CHRNB1 gene on chromosome 17p13.
Identifier: DOID:0110680
Synonyms: CMS2C; congenital myasthenic syndrome 2C associated with acetylcholine receptor deficiency
Parent terms: is a autosomal recessive disease; is a congenital myasthenic syndrome; is a Congenital Myasthenic Syndrome, with Facial Dysmorphism, associated with Acetylcholine Receptor Deficiency
